Organism: Mus musculus
Source: RegNetwork

Targets (425):
1700034J05Rik, 2510009E07Rik, 5730455P16Rik, Abcf3, Abi3, Abr, Abtb3, Acaa2, Acbd3, Acsl1, Acsl4, Acy1, Adam22, Adamts4, Add2, Adgrg2, Adipor2, Adm, Aff4, Ago4, Ahcyl2, AI854703, Akap6, Aldoa, Als2,
Amer1, Ank3, Ankrd29, Ankrd52, Ap2s1, Aplp1, Aqp8, Arhgap1, Arhgap26, Arhgap36, Arhgap39, Arhgef10l, Asb1, Asic2, Atg9a, Atmin, Atn1, Atp6v1f, Atxn1l, Atxn7l3, Axl, B3gat3, B4galt2, Bax, Bckdk,
Bcl11b, Bptf, Brpf3, Bzw2, C1ql3, Ca7, Cacna1e, Cacnb3, Calcr, Camta1, Carmil1, Casr, Cavin3, Ccdc85a, Ccl1, Cep15, Cep152, Cers2, Cers6, Cga, Chka, Chl1, Chtf8, Clcn3, Clock,
Cnot4, Cntd1, Cntn2, Cntnap1, Cntnap2, Col12a1, Cops4, Cops7b, Coro1b, Cplx2, Crhr1, Csf1r, Csnk1g1, Ctdsp2, Ctnnd2, Cuedc1, Cxcl17, Cyb5rl, Cycs, Dbc1, Dbn1, Dcaf5, Dcaf7, Dcp1a, Dcx,
Ddx17, Ddx39b, Defb25, Dennd6b, Des, Deup1, Dgkz, Dhcr7, Dixdc1, Dll1, Dmbx1, Dmrtc1a, Dmrtc1b, Dmwd, Dnm1l, Dnmbp, Dock8, Dok2, Dpp3, Dpysl4, Dvl2, E2f5, Edf1, Egln1, Elmod1,
Eml5, Eng, Eomes, Epha8, Erc1, Ergic1, Esrra, Evi5l, Fam107a, Fbxo30, Fbxo4, Fbxo9, Fgd6, Fkbp1b, Flot2, Fndc8, Foxg1, Foxj2, Foxn3, Frmd4a, Fut8, Gabra3, Galnt7, Gdap1l1, Gemin8,
Gls2, Gmfb, Gmnc, Golph3l, Gpc6, Gpr158, Gprc5d, Gramd1a, Grin2b, Grm7, Gsg1l, H13, Hap1, Hcn3, Hdac6, Hectd4, Hexa, Hmx3, Hnf4a, Hsd17b8, Htr2c, Hycc2, Igsf9, Il13, Il2rg,
Ing5, Ino80d, Invs, Iqgap3, Ireb2, Irf2bp1, Irs4, Itch, Jade2, Jag1, Jakmip1, Kcnc2, Kcnd3, Kcne5, Kcnh2, Kcnk3, Kdm5a, Kidins220, Klhl28, Lcor, Ldha, Lef1, Letmd1, Lgr4, Lhfpl4,
Limd2, Lonrf1, Lonrf3, Loxl3, Lrch3, Lrrc28, Lrrc56, Lsm11, Lzts3, Maf1, Map1a, Map2k1, Mapk8ip1, Marcksl1, Med22, Met, Metap1, Mex3c, Mfsd2a, Mier2, Mims1, Mllt3, Mpp2, Mras, Ms4a20,
Mta2, Mtmr4, Mtus1, Muc1, Myh9, Myo1c, Myrip, N28178, Naa50, Nars1, Nav1, Nceh1, Ncor1, Ndst1, Nectin1, Nedd4l, Nfe2l1, Nfs1, Nipsnap1, Nos1, Notch1, Notch2, Notum, Nppa, Nrip3,
Nrn1, Nrxn2, Nsd1, Ntn1, Numbl, Nwd2, Onecut2, Ormdl3, Osgin2, P3h1, Pacs1, Patj, Pcnx3, Pdgfra, Pea15a, Pgap4, Pgm2, Pi4kb, Pigb, Pip4p2, Pitpnc1, Pkia, Pkp4, Pla2g15, Plekha1,
Plekhg3, Plekhm3, Pnoc, Pogk, Polr3e, Ppargc1b, Ppp1r10, Ppp1r11, Ppp1r16b, Ppp2r5a, Ppp4r2, Ppp6r3, Prcp, Prkacb, Prr15, Prss50, Psmd11, Ptpa, Ptpn1, Ptpn14, Ptpn4, Pyroxd2, Rab43, Rad54l2, Ralgds,
Ralgps2, Ranbp10, Ranbp3, Rap1gds1, Rasd2, Rcan3, Rell2, Rgs17, Ric8b, Rnf4, Rnft2, Rpa2, Rpp30, Rps6ka4, Rras, Rtca, Rxrb, Sack1h, Sar1a, Satb2, Scn1a, Scn2b, Scnn1a, Scube1, Sdhc,
Sema4b, Sema4c, Sema4f, Serpinf2, Sertad3, Sfmbt2, Sgms1, Sgsm2, Shkbp1, Sipa1, Slc27a4, Slc30a3, Slc30a8, Slc38a5, Slc4a3, Slc4a7, Slc4a8, Slc7a2, Slc8a1, Slco4a1, Snx12, Snx15, Sox12, Speer4a1, Speer4d,
Spout1, Spr, Srpra, Srrd, Stac2, Stk11ip, Stk35, Stk38l, Strn3, Syt1, Taf5, Tanc2, Tbc1d25, Tbc1d30, Tbl1xr1, Tbp, Tceal3, Tceal6, Tfdp2, Tfrc, Tgfb3, Tgif2, Thumpd1, Tln1, Tmcc3,
Tmed8, Tmem106b, Tmem134, Tmem164, Tmem176a, Tmem177, Tmem231, Tmem239, Tmem253, Tmem255a, Tnrc6b, Tob2, Tpd52, Tsen54, Ttc28, Txnl4b, Uba2, Ubp1, Uhrf2, Umod, Unk, Usf1, Usp37, Vamp2, Vat1,
Vcl, Vegfb, Vegfd, Wasf1, Wbp11, Wipf1, Wnt1, Xirp2, Yrdc, Zcchc17, Zcchc7, Zdhhc16, Zdhhc17, Zer1, Zfhx4, Zfp281, Zfp282, Zfp346, Zfp553, Zfp593, Zfp644, Zfp704, Zmym4, Znfx1, Zswim4

Regulator: mmu-miR-699
